Organism: Homo sapiens
Source: miEAA, miRBase Seed family mature

microRNAs (1):
- hsa-miR-1244

microRNA set: AGUAGUU
